# TAF7_K562_hg19_2

Organism: Homo sapiens
Source: Harmonizome dataset ENCODE Transcription Factor Binding Site Profiles
Set type: transcription factor binding site profile
Association: gene-transcription factor binding site profile associations by binding of transcription factor near transcription start site of gene in cell line
Measurement: transcription factor DNA-binding by ChIP-seq

Genes (1193):
CAPZA1, DDX46, PIM1, FUS, MIR663B, LINC00052, H2BC26, ENO1, GMEB2, PSMD8, TMEM127, CNOT4, THY1, GLUD1, CHCHD5, H4C9, ALG3, LBX2, ZNF197, SNHG12, PPP1CC, ZNFX1, MIR1538, PLK3, RAB5A,
FOS, SLC1A5, HSP90AB1, ARRDC3, GTF2H3, SNORD96A, DAG1, MIR3648-1, KMT2E, METAP2, RPS13, SNORA6, BKGD, COQ9, SHF, DDIT3, MIR3191, MIR1292, MOCS3, ENO1-AS1, RTN4, EIF2B1, TSPOAP1, STXBP5, TSLIG3B,
THYN1, PTGES3, GUF1, GNB1, KCNQ1OT1, TP53BP2, FAM117A, MEPCE, KIF2C, RPL38, DDX6, SLC7A11, ZWILCH, SNORA21, RPL11, E2F3, RPS2, H2AC13, CKS2, MIR425, HDLBP, SNORA64, TCF12, NLRP6, SNORD50A,
PAIP1, UTP4, CCDC59, ARL5A, H2AC7, AFG1L, RPS7, CXCL2, SCO2, SNORD43, H2AC16, KIF27, SNHG6, TRMT112, ORC5, PPDPF, MIR142, SGMS1, S100A13, PTP4A1, EPM2AIP1, DNAJC8, LOC100287036, DAZAP2, BRIX1,
FHL3, MTMR4, PRR13, GAPDH, HINT3, SNORD26, SNORD65, RPL23A, ADPRM, MRPL1, DNAJC9-AS1, FAM131C, MYC, RPL29, SNORD100, BFAR, RNF6, SNHG9, POLR2L, CD69, ZNHIT2, PTPN1, USP15, SNORD60, SNRPB,
B3GALT4, RILP, THAP7-AS1, PPP4R3A, MDM4, SNORD49B, KEAP1, SNORD31, LOC100507250, USP6NL, RPL5, MUTYH, FKBP8, SHLD2, TMEM181, H2AC1, TMEM259, ZNF169, RPL17-C18orf32, DAP3, MPP1, BTBD1, LMNB1, RIBC1, EEF1AKMT3,
SNORD44, FSCN1, RPS12, TRUB2, SNORA33, H1-5, RBM15, PFDN2, RPS19, GADD45B, EEF2, TMEM222, H2BC5, RPL31, SNORA3A, H1-2, TOB2P1, GABPB1-IT1, LYSMD2, GRWD1, MIR17, NOP56, PABPC4, PBLD, ADAT2,
AP3S2, LAS1L, NXF1, H4C11, SNORD42B, UBIAD1, LOC100507557, MTIF2, VWDE, H2AZ1, MPHOSPH10, TOE1, SMG9, INTU, PDLIM5, GSTCD, H2BC1, TMSB4X, SNORD15A, CYCS, SPDYC, CCDC85B, DTWD1, USP7, MTF2,
DDX3X, SACK1A, EXOSC6, SNORD22, UBC, ANXA1, YTHDF2, FCRLA, MIR3175, PLK4, NDUFA7, CDK13, ATXN7L2, MICU1, H2AC8, ATAD2B, SLC7A6, ITFG1, SNHG5, YY1AP1, RPTOR, GTF2A1, CFL1, GP6, GPBP1L1,
CAPRIN1, EPCIP-AS1, TSSK6, SNRNP27, PKNOX1, SLC3A2, MIR21, CETN3, STX16, TRIR, SETD5, COQ4, DNAJB4, WDR82, LATS1, DYNLT4, EZH2, TMEM74, FOXJ3, MRPL35, PCK1, RELA, RAB34, PHKB, FAM24A,
H2BC7, ATF4, NKIRAS1, PDCD2, DNAJC7, KBTBD4, SNORD101, RPRD1B, INTS6, ARID1A, SYT7, NIT1, TDRD7, GEMIN8P4, SNRNP70, LINC00339, YDJC, RNF32-DT, MANEAL, DCP1A, THUMPD3, RABGGTB, FBXW2, KDM5C, HSPA8,
PABPC1, ZP3, SNORD12B, SLC25A4, MIR223, ERP29, AMD1, HNRNPA1P10, TPI1P2, SNORD12C, RPS14, KAT6A, RPL13A, OR51B5, TSPAN4, NABP1, SNHG4, SELENOT, RAD1, RAD23B, SDE2, ANP32E, PKMYT1, SNORD76, ACAD8,
RBM39, NIP7, H3C4, FAM138E, SMAD5, ITPRIPL1, KANSL2, TAF4, HMGA1, PPP6R1, LOC648691, SEPTIN7, CFLAR, JMJD8, HNRNPA1, CREG1, PRDX1, DUSP1, SNORD25, RPS4X, TAF1D, CALCOCO1, H2AC15, NPLOC4, NUBPL,
RPL3, HSF2BP, YAE1, CCDC7, H2BC8, TTI2, GP1BB, MLH1, COX7B, GTF2B, TSC1, PSMB1, ZBTB10, UBE2L3, SDSL, MTCH1, PCIF1, SRRM3, RPL14, BCL2L13, RBM14-RBM4, CALR, DCAF6, SAR1B, PPP1R15A,
SNORD75, METTL25, SNAI3, LOC145783, SNORD27, ITGB3BP, RPL35, DESI2, GALNT5, CHD2, SWT1, MATR3, ATG14, SNORA57, ZNF317, CCT3, SLC71A1, NDUFA13, MIR4521, SNORD30, ALKBH5, H2BC9, RPL26L1, STRIP2, ZC3H10,
RHOT1, RPS28, PTDSS2, DPP9, LOC643770, LOC100131655, ELOVL6, MYLIP, SNORD46, PCBP1, PIH1D1, CALM2, H2BC21, AGO3, SNORD18A, MAF1, PCBP1-AS1, LOC100132356, H3C2, UROD, H1-10-AS1, CLIP1, NACA, HMGB2, H3C10,
LENG9, HBBP1, BMS1, ZBTB7B, BORCS7, EIF2D, H4C1, HMGN4, MTX2, TUT4, RPS26, H4C12, LAMTOR5, SNORD4B, RPLP1, CCNL1, TMEM238, TRMT1, SNORA61, DDX5, P4HA1, TRMT2A, SFT2D2, SCARNA2, EIF2B5,
RNF5P1, MIR320A, MRPL30, ADAMTS3, CTBP1, AP2S1, SNAPC5, DRC8, TSACC, EGFL7, MIR148B, DPY19L4, GFER, PSPH, GTF3C3, ZNF770, SNORA7A, HMGXB3, SBNO2, TBP, AGPAT1, MRPL58, ALKBH2, EPB41L4A-AS1, SEPT5-GP1BB,
LRRC37A3, CITED2, NAXE, SNORD68, NPAS4, ALDH16A1, RABEP1, ADARB1, SNORD45C, EEF1AKMT2, CSKMT, CPLX2, NUP188, TATDN3, METRNL, ZNF629, SUPT3H, NDUFB10, PTP4A2, ZC3HC1, H1-3, SNORD2, MST1L, RPL7L1, L1CAM,
METTL1, MRPS18C, SAV1, MIR636, NRTN, PDK1, HNRNPF, H2AC21, SNRNP48, MIR3190, C8orf33, AHCTF1, COPS4, RPL28, ZFAS1, TRMT1L, RNU12, PEX13, H3C12, NEAT1, HNRNPH3, LINC00273, THOC6, MFGE8, H2BC4,
LOC644656, HMGN1, MOB1B, CLTC, SNORD28, SOCS2, SNORA65, H2BC15, MIR7-3HG, NRDC, POLR3D, SLC30A6, BORCS8, ZNF460, LOC256880, BEX4, RNU4ATAC, CNPY4, EPM2A, SNORD50B, ZNF143, MCM4, METTL2B, CORO1C, RPL23,
XPO1, MIR146B, ALG5, RPL35A, LOC100507217, EGR1, PRP4K, DALRD3, ZCWPW1, TSEN15, PEX12, AJUBA, TBC1D2, MAP2K3, ODC1, SNORA16A, CHCHD2, ZFP36, DNAJA3, SMAD5-AS1, NUP107, TOMM6, ANP32B, VAPA, NFAT5,
SHARPIN, H3C7, TUBA1C, CHEK1, SDHD, CRKL, DYNLL2, BRF2, C11ORF48, S100A2, TMOD2, ARF6, EIF3D, UBE2S, RBM28, SCO1, PEX3, CDC6, LETMD1, ARL1, SNRPD1, VPS25, JUN, HEXIM1, NSL1,
WDR1, RPS8, SNORD29, C12orf57, CSNK1G3, MIR1226, TMEM69, ZNF79, TLCD1, FAM53C, AGPAT4, MPDU1, JUND, SNORD12, TSPAN32, PMEL, SNORD58A, EEF1G, DNAJC2, FAM3C, RPS6, SLC38A2, CLSPN, NFE2L2, TAF12,
LOC100630918, BAZ2B, COPS5, COG4, STMP1, NOL10, NQO1, PDXP, MCU, USP21, CNKSR3, TRMU, CYP3A5, XPC, SNORD48, CCDC80, SNORD95, NRAS, ZNF513, H2AC17, H2BC12, NSUN4, ARHGAP4, BMP2K, APLP2,
SRSF2, MRPL39, TNKS, SNHG8, RPS15, OTUB1, H2BC11, NACC1, OXA1L, EIF4A2, TRAF7, OGT, MIR4738, MIR3153, SLC39A10, SART1, GATC, SUV39H1, MYH7B, MIR4707, CDKN2C, SLC39A3, FNTA, SNORD99, TRA2B,
MSH4, SNORD16, CDK2, SLC66A3, ALDH1A2, TCEAL1, ZNF367, GPCPD1, METTL5, H2AC11, PSMC3, TOP3B, ITGB5, MIR663A, SYNRG, PRKDC, SNHG15, H4C2, SF3B3, IRF2BP2, KCTD5, INTS8, MFSD11, BLVRB, VTRNA1-1,
SNAI1, C11orf21, IBA57, VPS45, GAS5, PHIP, TMEM116, CCT6A, RO60, PCF11, ART5, DYRK1A, ZNF518A, SRSF7, TUBB4B, ASNS, SAT1, SNORA13, BEST3, THADA, ZCCHC4, SNORA71D, H4C8, DMTF1, NRDE2,
MIR4647, TRIM28, SNHG29, AURKAIP1, COMT, ADGRB3, AUNIP, DRC9, SEPTIN2, H2AC6, SNORA78, ETV1, LOC100268168, EFCAB7, SNORD49A, UBE3B, TRIAP1, MID1IP1, GYPE, MUS81, OR51I2, GYS1, MRPL40, RHAG, ARL6IP6,
BTBD19, CBX3, RPS3A, DNAJB14, ST7-AS1, SERINC3, LOC100288842, TIGD6, ARF4, NEK1, SRP54, SLTM, ZNF236, HELQ, ZC3H12A, BCLAF1, G6PC3, USP47, DVL2, HBP1, PSCA, OGA, TOR1AIP1, RBM14, DDX1,
CEP95, CTBP1-DT, MRPL21, UCHL5, ACSL3, SETD4, EBP, MAN2C1, TAF9, MALAT1, JRK, TP53, INTS5, OCIAD1, WDR74, XKR7, EEF1A1, RPS10, DDAH2, C21orf58, MNAT1, RPL37, RPS27, SNHG1, RAD17,
EIF1, CYB5R4, HOXB2, MIR7-3, IGHMBP2, NUDT5, SPMIP8, UGCG, HIRA, SCRIB, STX16-NPEPL1, PAXBP1, TFRC, NFYA, HNRNPAB, PXMP4, ZNF319, GTF3C5, CD68, RPL10, KDM1A, RPL17, SNX5, SNORD35A, ST7-OT4,
HES1, NDUFA10, ZNF627, BST2, ZMYND8, COPZ1, MED15, H1-4, LASP1, ANG, ANKHD1, ZNF282, CNBP, ZNF35, CPSF2, LOC644961, PRAME, HNRNPH1, C17orf75, USP48, SNHG7, ST7, ORAI1, RPPH1, MIR3945,
SSR4P1, LIN9, H4C3, HIP1, RACK1, RPL15, SCAMP1, DPM1, SNORD45A, DNAJC28, APOM, RPS3, RPSA, SNORD55, H2AC20, GABPB1, RPS10-NUDT3, CLPX, AMDHD2, RPS21, RPS24, ID1, ANKHD1-EIF4EBP3, RPL36, HPCA,
MPC2, MAT2A, SNORD1C, DOLK, SRF, RPL13AP5, TIMM8B, LOC148709, MMADHC, MCL1, CTNNB1, AAAS, RPL32, HECTD3, ZNF843, PHF19, CSPP1, TMPO, RPS16, USB1, DDIT4, LOC728743, TUBB1, RNU11, LTO1,
PCNT, ZNF425, ZC3H6, SNRNP35, PNRC2, EXOSC8, THRB, RPRD2, ACTG1, ANKRD30BL, EDC4, GEMIN7, RRM2, SNORD54, H4C4, ZBTB37, ZNF398, ASH1L, MIR4638, ASF1A, SLC16A9, HSPA5, EIF3E, FASN, GPATCH3,
TIMMDC1, RPLP0, BHLHE40, DNAJC9, SNORA17A, INSM2, SNHG32, MCEE, OSBPL8, METTL4, AEN, MACO1, SNORA67, ARL4A, ERMP1, NUP54, COG8, TMEM242, CPPED1, TCP11L2, CPED1, ZEB2-AS1, ARID2, RBBP6, NDUFAF3,
LRP6, ACADM, RCE1, CCDC57, ZNF391, H2AC4, TXNDC15, IFT46, ATP5PO, NKIRAS2, GSS, JUNB, HNRNPA3, SNORA70, SEC24C, LCK, HCFC1R1, ACTB, POU2F3, TMA16, ATP5MF, MGME1, CKB, H3C1, SNORA80B,
BORCS7-ASMT, H4C5, NDUFB1, DLGAP4, BMS1P4, HAUS4, NOM1, HNRNPU, BORCS8-MEF2B, NDUFAF1, ZYX, H3C13, UBAP2, CCDC42, HEMGN, SNORD47, STAT5B, LOC81691, PUS10, MIR4792, RPL41, TAF15, PJA2, SNORD110, GPRIN1,
LINC01011, KIFAP3, MRPL48, ZNF777, UNK, RPL6, PPP1R8, RRP1B, NOL7, KLF6, CCNI, DIABLO, XPO7, RRP15, RBM34, ETS2, YES1, INTS14, IMPDH2, HCG26, COQ3, NDUFS3, RPL22L1, CHTF8, NR1H2,
H2AX, SLC16A6, WRAP53, CBX5, AMZ2P1, INTS12, ZEB2, IGF2BP3, RPS27L, ST7L, MORC3, TJAP1, ST18, GADD45A, TMEM64, UBA3, SELENOF, CRADD, CHTOP, PRRT2, MITD1, LINC00526, OLMALINC, RNASE4, H1-10,
OARD1, TUBA1B, SNORA44, PUM1, TRA2A, DDX55, ETAA1, CIAPIN1, ZNF544, ADRM1, H2BC17, FAM227B, MTHFS, SDCBP, SMC1A, THAP7, LSM3, H3-3B, ERI2, IER5, DIAPH1, RPL13, EIF4E, STK26, EMC3,
SNORD74, HNRNPA1L2, MED18, MIR17HG, SNORD81, RANBP1, NIPBL, MYL12A, H2BC18, HMGN2, LOC440600, SNRPG, ATP5MF-PTCD1, HTR5A, POR, TAF6, OSBPL3, MMS19, FABP5P3, RHOBTB3, LMLN, H2BC13, H2AC12, SAMSN1, HS2ST1,
FBXO4, ERBIN, TOB1, ZBTB45, FTL, DHRS13, MIR18A, MIR3188, SLC35A2, NADK2, GNG5, GLCCI1, TTC21B, CDC123, LDLR, UQCC3, RFXANK, VPS26C, LSM14A, SNORD42A, MIR4651, GCN1, MIR3143, ECE2, ZNF800,
MIR4519, MAPK6, RNF32, INO80D, SNORA9, ANAPC1, ARL15, IPO9, SNORD58B, RGL2, WDR44, ANKS6, MIR191, SLC33A2, MIR3193, SF3A3, SNORA10, TAF5, MAPK3, KCTD10, AARS1, ATP6V0C, MED23, RPL4, SLC10A7,
KRCC1, RNU6ATAC, SNORA24, FBXO30, PRDX5, POLDIP3, RPS20, SON, ZNF708, H2AC25, FOSL1, NARF, SLC39A13, HNRNPA2B1, XIAP, PIKFYVE, WDR24, RPL27A, ACBD6, RPL37A, RPL32P3, SNORD77, TXNRD2, SNX3, KMT2C,
OR52A1, DHRS3, SEC22B, SLC9A1, TRIM41, IGDCC4, MIR3687-1, KCNC3, CIAO1, BPHL, RTN4RL1, MRPL20, GART, COA6, RAD23A, UHMK1, TAF3, PARP2, BAIAP2, SNORA17B, TNPO3, RPS15A, GIN1, CSTF3, INTS15,
COQ5, RPL27, MIR4515, TTI1, UBTD1, ZBTB4, NDC80, SSBP1, NDUFS7, POLR2A, POLA2, DDX39B, AK3, HAPSTR1, C19orf25, ZNF326, LOC93622, RUVBL2
